Relations of Homo sapiens RPS17 in curated interaction databases, through Pathway Commons

RPS17 interacts with AAR2 (BioGRID) [PMID 28515276]; ACE2 (BioGRID) [PMID 36057605]; ANLN (BioGRID) [PMID 31586073]; ARIH2 (BioGRID) [PMID 31253590]; ARPC1B (BioGRID) [PMID 36380368]; ARRB1 (IntAct/BioGRID) [PMID 17620599]; ARRB2 (IntAct/BioGRID) [PMID 17620599]; ASXL1 (BioGRID) [PMID 32683582]; AURKB (BioGRID) [PMID 31586073]; BAG1 (BioGRID) [PMID 34428256]; BAG5 (BioGRID) [PMID 32850835]; BAP1 (BioGRID) [PMID 35446349]; BCAR1 (IntAct) [PMID 28007913]; BHLHA15 (IntAct/BioGRID) [PMID 28514442]; BIRC3 (BioGRID) [PMID 30948266]; BRD4 (BioGRID) [PMID 31239290]; BTF3 (BioGRID) [PMID 33644029]; BTRC (BioGRID) [PMID 36199071]; BYSL (BioGRID) [PMID 35271311]; CACNA1A (IntAct/BioGRID) [PMID 21078624]; CAND1 (IntAct/BioGRID) [PMID 21145461]; CAPRIN1 (BioGRID) [PMID 35271311]; CAPZB (BioGRID) [PMID 35271311]; CBX1 (IntAct/BioGRID) [PMID 26496610]; CDC34 (BioGRID) [PMID 29564676].
RPS17 interacts with CDC37L1 (IntAct/BioGRID) [PMID 25036637]; CDC73 (BioGRID) [PMID 27462432]; CDK2 (BioGRID) [PMID 21319273]; CDK9 (BioGRID) [PMID 26209609]; CEP250 (BioGRID) [PMID 23443559]; CEP57 (BioGRID) [PMID 23443559]; CEP76 (BioGRID) [PMID 23443559]; CFTR (IntAct) [PMID 29924966, 36012204]; CHD3 (BioGRID) [PMID 28977666]; CHD4 (BioGRID) [PMID 28977666]; CHMP4B (BioGRID) [PMID 31586073]; CHMP4C (BioGRID) [PMID 31586073]; CIC (BioGRID) [PMID 29844126]; CIT (BioGRID) [PMID 31586073]; CKAP5 (IntAct/BioGRID) [PMID 26496610]; CMTR1 (BioGRID) [PMID 30320910]; COPS5 (IntAct/BioGRID) [PMID 21145461]; CRY2 (BioGRID) [PMID 25756610]; CSAG1 (IntAct) [PMID 32761762]; CTBP1 (IntAct) [PMID 31041561]; CTCF (BioGRID) [PMID 35271311]; CTNNB1 (BioGRID) [PMID 27684187]; CUL1 (IntAct/BioGRID) [PMID 21145461]; CUL3 (IntAct/BioGRID) [PMID 21145461, 35563538]; CYLD (BioGRID) [PMID 27591049].
RPS17 interacts with DDRGK1 (BioGRID) [PMID 32807901]; DDX3X (BioGRID) [PMID 35831314]; DIPK2A (IntAct) [PMID 29666759]; DNAJC2 (BioGRID) [PMID 35271311]; DOT1L (BioGRID) [PMID 35850772]; DRG1 (BioGRID) [PMID 35271311]; DUSP15 (BioGRID) [PMID 28675297]; DUSP5 (BioGRID) [PMID 28675297]; DUX4 (IntAct/BioGRID) [PMID 26816005]; E2F1 (BIND) [PMID 12808131]; E2F4 (BioGRID) [PMID 35253629]; ECT2 (BioGRID) [PMID 31586073]; EFTUD2 (BioGRID) [PMID 28515276]; EIF2S3 (BioGRID) [PMID 35271311]; EIF4B (BioGRID) [PMID 29228324]; EIF4G1 (BioGRID) [PMID 24248602]; ESR1 (IntAct/BioGRID) [PMID 31527615]; ESR2 (IntAct) [PMID 21182203]; EZH2 (BioGRID) [PMID 36517590]; FANCD2 (BioGRID) [PMID 31180492]; FAU (IntAct/BioGRID) [PMID 22863883, 22939629, 25901680, 29143818]; FBXW7 (BioGRID) [PMID 33658012, 36159747]; FGF13 (BioGRID) [PMID 33961781]; FN1 (BioGRID) [PMID 19738201]; FOS (IntAct) [PMID 20195357].
RPS17 interacts with FOXA1 (BioGRID) [PMID 27926873]; FRMD5 (IntAct/BioGRID) [PMID 24366813]; FZR1 (BioGRID) [PMID 33306668]; G3BP1 (IntAct/BioGRID) [PMID 34901782, 35271311]; G3BP2 (IntAct/BioGRID) [PMID 34901782, 35271311]; GABARAP (IntAct) [PMID 20562859]; GABARAPL1 (IntAct) [PMID 20562859]; GABARAPL2 (IntAct) [PMID 20562859]; GRWD1 (BioGRID) [PMID 29991511]; GSPT1 (BioGRID) [PMID 35271311]; H1-1 (BioGRID) [PMID 33961781]; H1-2 (BioGRID) [PMID 33961781]; H1-3 (BioGRID) [PMID 33961781]; H1-4 (IntAct/BioGRID) [PMID 28514442, 33961781]; H1-5 (BioGRID) [PMID 33961781]; H2AC11 (BioGRID) [PMID 33961781]; H2AC13 (BioGRID) [PMID 33961781]; H2AC15 (BioGRID) [PMID 33961781]; H2AC16 (BioGRID) [PMID 33961781]; H2AC17 (BioGRID) [PMID 33961781]; H2AC20 (BioGRID) [PMID 33961781]; H2AC4 (BioGRID) [PMID 33961781]; H2AC8 (BioGRID) [PMID 33961781]; H3C1 (BioGRID) [PMID 26527279]; H3C10 (BioGRID) [PMID 26527279].
RPS17 interacts with H3C11 (BioGRID) [PMID 26527279]; H3C12 (BioGRID) [PMID 26527279]; H3C2 (BioGRID) [PMID 26527279]; H3C3 (BioGRID) [PMID 26527279]; H3C4 (BioGRID) [PMID 26527279]; H3C6 (BioGRID) [PMID 26527279]; H3C7 (BioGRID) [PMID 26527279]; H3C8 (BioGRID) [PMID 26527279]; H4C1 (BioGRID) [PMID 30804502]; H4C11 (BioGRID) [PMID 30804502]; H4C12 (BioGRID) [PMID 30804502]; H4C13 (BioGRID) [PMID 30804502]; H4C14 (BioGRID) [PMID 30804502]; H4C15 (BioGRID) [PMID 30804502]; H4C16 (BioGRID) [PMID 30804502]; H4C2 (BioGRID) [PMID 30804502]; H4C3 (BioGRID) [PMID 30804502]; H4C4 (BioGRID) [PMID 30804502]; H4C5 (BioGRID) [PMID 30804502]; H4C6 (BioGRID) [PMID 30804502]; H4C8 (BioGRID) [PMID 30804502]; H4C9 (BioGRID) [PMID 30804502]; HDAC4 (BioGRID) [PMID 27684187]; HDAC6 (BioGRID) [PMID 26643866, 35676659]; HEXIM1 (BioGRID) [PMID 29845934].
RPS17 interacts with HEY1 (BioGRID) [PMID 27129302]; HMGB1 (IntAct/BioGRID) [PMID 29721183]; HNRNPU (IntAct/BioGRID) [PMID 26496610]; HUWE1 (BioGRID) [PMID 25147182]; IGF2BP3 (BioGRID) [PMID 35031058]; ILF3 (BioGRID) [PMID 22939629]; INS (BioGRID) [PMID 32457219]; ITFG1 (BioGRID) [PMID 25437307]; ITGA4 (BioGRID) [PMID 22623428]; JUN (IntAct) [PMID 25609649]; KBTBD4 (BioGRID) [PMID 33417871]; KIF14 (BioGRID) [PMID 31586073]; KIF20A (BioGRID) [PMID 31586073]; KIF23 (BioGRID) [PMID 31586073]; KLF15 (IntAct/BioGRID) [PMID 35140242]; KLF16 (IntAct/BioGRID) [PMID 35140242]; KLF5 (IntAct/BioGRID) [PMID 35140242]; KLF8 (IntAct/BioGRID) [PMID 35140242]; KPNA5 (IntAct) [PMID 25158218]; KRR1 (BioGRID) [PMID 33961781]; LARP7 (BioGRID) [PMID 26725010, 29845934]; LIN28A (IntAct/BioGRID) [PMID 33961781, 34816099]; LRRC59 (BioGRID) [PMID 32788342]; LRRK2 (IntAct) [PMID 31046837]; MAP1LC3A (IntAct) [PMID 20562859].
RPS17 interacts with MAP3K14 (IntAct) [PMID 14743216]; MAPT (IntAct) [PMID 35063084]; MAST1 (IntAct/BioGRID) [PMID 32707033]; MAX (BIND) [PMID 12808131]; MCM2 (BioGRID) [PMID 25963833]; MEN1 (BioGRID) [PMID 35850772]; MEPCE (BioGRID) [PMID 29845934]; METAP2 (BioGRID) [PMID 35271311]; MEX3C (IntAct) [PMID 22863774]; MTMR2 (BioGRID) [PMID 28675297]; MYC (BIND/IntAct/BioGRID) [PMID 12808131, 29467282, 30415952, 35013218, 35140242, 36424410]; MYCN (BioGRID) [PMID 35013218]; NCL (BioGRID) [PMID 27049334]; NEIL1 (BioGRID) [PMID 33961781]; NEK4 (BioGRID) [PMID 25798074]; NFX1 (BioGRID) [PMID 31059266]; NOS2 (BioGRID) [PMID 23438482]; NPM1 (IntAct/BioGRID) [PMID 26496610]; NUDC (IntAct/BioGRID) [PMID 25036637]; NUPR1 (BioGRID) [PMID 32780723]; PAGR1 (BioGRID) [PMID 23508102]; PAK4 (IntAct) [PMID 29100370]; PAN2 (BioGRID) [PMID 23398456]; PHB1 (BioGRID) [PMID 27025967]; PIH1D1 (BioGRID) [PMID 28515276].
RPS17 interacts with PLEKHA4 (BioGRID) [PMID 31091453]; PPP1CC (BioGRID) [PMID 30344098]; PRC1 (BioGRID) [PMID 31586073]; PRKAR1A (IntAct) [PMID 20195357]; PRKN (BioGRID) [PMID 35256949, 35509820]; PRNP (BioGRID) [PMID 36543142]; PRPF8 (BioGRID) [PMID 28515276]; PSKH1 (IntAct/BioGRID) [PMID 32707033]; PSMD9 (BioGRID) [PMID 34077860]; PTEN (BioGRID) [PMID 26561776]; PTP4A3 (BioGRID) [PMID 28675297]; PTPN3 (BioGRID) [PMID 28675297]; PTPN6 (BioGRID) [PMID 28675297]; PTTG1IP (BioGRID) [PMID 35831314]; RACK1 (IntAct) [PMID 25901680, 29143818]; RAD21 (BioGRID) [PMID 22145905]; RANBP9 (BioGRID) [PMID 35833506]; RARA (BioGRID) [PMID 26496610]; RBM28 (BioGRID) [PMID 22939629]; RBM39 (BioGRID) [PMID 28302793]; RBM42 (BioGRID) [PMID 35271311]; RBM8A (BioGRID) [PMID 35271311]; RBX1 (BioGRID) [PMID 30349055]; RC3H1 (BioGRID) [PMID 26170170, 30209976]; RC3H2 (BioGRID) [PMID 30209976].
RPS17 interacts with RCHY1 (BioGRID) [PMID 34091597]; RECQL4 (BioGRID) [PMID 29229926]; REST (BioGRID) [PMID 27976729]; RIOK1 (BioGRID) [PMID 21081503]; RIOK3 (BioGRID) [PMID 35271311]; RNF113A (BioGRID) [PMID 35819319]; RNF2 (BioGRID) [PMID 24457600]; RNF31 (BioGRID) [PMID 27545878]; RPL10 (IntAct/BioGRID) [PMID 22939629, 26496610]; RPL10A (IntAct) [PMID 25901680, 29143818]; RPL10L (IntAct) [PMID 25901680, 29143818]; RPL11 (IntAct) [PMID 25901680, 29143818]; RPL12 (BioGRID) [PMID 22939629]; RPL13 (IntAct) [PMID 25901680, 29143818]; RPL13A (IntAct) [PMID 25901680, 29143818]; RPL14 (IntAct/BioGRID) [PMID 22939629, 25901680, 29143818]; RPL15 (IntAct) [PMID 25901680, 29143818]; RPL17 (IntAct) [PMID 25901680, 29143818]; RPL18 (IntAct/BioGRID) [PMID 22939629, 25901680, 29143818]; RPL18A (IntAct) [PMID 25901680, 29143818]; RPL19 (IntAct/BioGRID) [PMID 22939629, 25901680, 29143818, 33961781]; RPL21 (IntAct/BioGRID) [PMID 22939629, 25901680, 29143818]; RPL22 (IntAct/BioGRID) [PMID 22939629, 25901680, 29143818]; RPL23 (IntAct/BioGRID) [PMID 22939629, 25901680, 29143818]; RPL23A (IntAct/BioGRID) [PMID 25901680, 26344197, 29143818, 33961781].
RPS17 interacts with RPL24 (IntAct/BioGRID) [PMID 22939629, 25901680, 29143818]; RPL26 (IntAct) [PMID 25901680, 29143818]; RPL27 (IntAct/BioGRID) [PMID 22939629, 25901680, 29143818]; RPL27A (IntAct) [PMID 25901680, 29143818]; RPL28 (IntAct) [PMID 25901680, 29143818]; RPL29 (IntAct) [PMID 25901680, 29143818]; RPL3 (IntAct) [PMID 25901680, 29143818]; RPL30 (IntAct) [PMID 25901680, 29143818]; RPL31 (IntAct/BioGRID) [PMID 22939629, 25901680, 29143818, 33961781]; RPL32 (IntAct) [PMID 25901680, 29143818]; RPL34 (IntAct) [PMID 25901680, 29143818]; RPL35 (IntAct/BioGRID) [PMID 25901680, 29143818, 33961781]; RPL35A (IntAct) [PMID 25901680, 29143818]; RPL36 (IntAct) [PMID 25901680, 29143818]; RPL36A (IntAct) [PMID 25901680, 29143818]; RPL37 (IntAct) [PMID 25901680, 29143818]; RPL37A (IntAct/BioGRID) [PMID 22939629, 25901680, 29143818]; RPL38 (IntAct) [PMID 25901680, 29143818]; RPL39 (IntAct) [PMID 25901680, 29143818]; RPL4 (IntAct/BioGRID) [PMID 22939629, 25901680, 26344197, 29143818]; RPL41 (IntAct) [PMID 25901680, 27184079, 29143818]; RPL5 (IntAct/BioGRID) [PMID 22939629, 25901680, 26344197, 29143818, 35271311]; RPL6 (IntAct/BioGRID) [PMID 22939629, 25901680, 29143818]; RPL7 (IntAct) [PMID 25901680, 29143818]; RPL7A (IntAct) [PMID 25901680, 29143818].
RPS17 interacts with RPL8 (IntAct/BioGRID) [PMID 22939629, 25901680, 29143818]; RPL9 (IntAct/BioGRID) [PMID 22939629, 25901680, 29143818]; RPL9P7 (IntAct/BioGRID) [PMID 22939629, 25901680, 29143818]; RPL9P8 (IntAct/BioGRID) [PMID 22939629, 25901680, 29143818]; RPLP0 (BioGRID) [PMID 26344197]; RPLP0P6 (BioGRID) [PMID 22939629]; RPLP1 (BioGRID) [PMID 22939629]; RPLP2 (BioGRID) [PMID 22939629]; RPS10 (IntAct/BioGRID) [PMID 22863883, 25901680, 29143818, 33961781, 35831314]; RPS11 (IntAct/BioGRID) [PMID 20951136, 22863883, 25901680, 26344197, 29143818, 35271311]; RPS12 (IntAct) [PMID 20951136, 29143818]; RPS13 (IntAct/BioGRID) [PMID 22939629, 25901680, 29143818]; RPS14 (IntAct/BioGRID) [PMID 20951136, 25901680, 29143818, 35831314]; RPS15 (IntAct/BioGRID) [PMID 22863883, 22939629, 25901680, 29143818, 35831314]; RPS15A (IntAct/BioGRID) [PMID 22939629, 25901680, 26344197, 29143818, 35831314]; RPS16 (IntAct/BioGRID) [PMID 20951136, 22939629, 25901680, 26344197, 29143818, 35271311]; RPS18 (IntAct) [PMID 25901680, 29143818]; RPS19 (IntAct/BioGRID) [PMID 20951136, 22863883, 25901680, 29143818, 33961781, 35831314]; RPS2 (IntAct/BioGRID) [PMID 22939629, 25901680, 26186194, 26344197, 28514442, 29143818 and 2 more]; RPS20 (IntAct/BioGRID) [PMID 20951136, 22863883, 25901680, 29143818, 35831314]; RPS21 (IntAct/BioGRID) [PMID 20951136, 22939629, 25901680, 29143818]; RPS23 (IntAct/BioGRID) [PMID 22939629, 25901680, 26344197, 29143818, 35831314]; RPS24 (IntAct/BioGRID) [PMID 22939629, 25901680, 29143818]; RPS25 (IntAct/BioGRID) [PMID 20951136, 22863883, 22939629, 25901680, 29143818, 35831314]; RPS26 (IntAct/BioGRID) [PMID 20951136, 22939629, 25901680, 26344197, 29143818].
RPS17 interacts with RPS27 (IntAct/BioGRID) [PMID 25901680, 29143818, 35831314]; RPS27A (IntAct) [PMID 25901680, 29143818]; RPS28 (IntAct/BioGRID) [PMID 20951136, 22939629, 25901680, 29143818]; RPS29 (IntAct/BioGRID) [PMID 20951136, 22863883, 22939629, 25901680, 29143818]; RPS3 (IntAct/BioGRID) [PMID 22863883, 22939629, 25901680, 29143818, 33961781, 35831314]; RPS3A (IntAct/BioGRID) [PMID 22863883, 22939629, 25901680, 29143818, 35831314]; RPS4X (IntAct/BioGRID) [PMID 6188845, 22939629, 25901680, 29143818]; RPS5 (IntAct/BioGRID) [PMID 25901680, 29143818, 35831314]; RPS6 (IntAct/BioGRID) [PMID 22939629, 25901680, 29143818, 29568061, 35831314]; RPS6KB2 (BioGRID) [PMID 25324306]; RPS7 (IntAct/BioGRID) [PMID 22939629, 25901680, 29143818, 35831314]; RPS8 (IntAct/BioGRID) [PMID 22939629, 25901680, 29143818, 33961781]; RPS9 (IntAct/BioGRID) [PMID 22863883, 22939629, 25901680, 29143818, 35831314]; RPSA (IntAct/BioGRID) [PMID 22939629, 25901680, 26186194, 28514442, 29143818, 33961781 and 1 more]; RPSA2 (BioGRID) [PMID 33961781]; RPTOR (BioGRID) [PMID 25940091]; RRS1 (IntAct/BioGRID) [PMID 28514442, 33961781]; RUFY1 (BioGRID) [PMID 36282215]; S100P (BioGRID) [PMID 33961781]; SEC61B (BioGRID) [PMID 35271311]; SMC5 (IntAct) [PMID 36373674]; SMURF1 (BioGRID) [PMID 23184937]; SNRNP70 (BioGRID) [PMID 29802200]; SOX2 (BioGRID) [PMID 21280222, 34732716]; SOX5 (IntAct/BioGRID) [PMID 35140242].
RPS17 interacts with SOX6 (IntAct/BioGRID) [PMID 35140242]; SPRTN (BioGRID) [PMID 33567341]; SQSTM1 (BioGRID) [PMID 33545068]; SRP19 (BioGRID) [PMID 35271311]; SRP68 (BioGRID) [PMID 35271311]; SRP72 (BioGRID) [PMID 35271311]; SRSF5 (BioGRID) [PMID 33961781]; SRSF6 (BioGRID) [PMID 33961781]; STAU1 (BioGRID) [PMID 36232890]; STIP1 (BioGRID) [PMID 33239621]; SURF6 (BioGRID) [PMID 33961781]; TAF1 (BIND) [PMID 12808131]; TAGLN (IntAct) [PMID 32774160]; TARDBP (BioGRID) [PMID 20020773]; TFCP2 (BioGRID) [PMID 31501420]; TMPO (BioGRID) [PMID 28902428]; TNF (BioGRID) [PMID 27545878]; TOP2A (BioGRID) [PMID 35271311]; TP53 (BioGRID) [PMID 23443559, 25144556]; TRIM25 (BioGRID) [PMID 29117863]; TRIM28 (BioGRID) [PMID 29955894]; TRIM31 (BioGRID) [PMID 34650049]; TRIM67 (BioGRID) [PMID 36215168]; TSR1 (BioGRID) [PMID 35271311]; TUBG1 (BioGRID) [PMID 23443559].
RPS17 interacts with TUBGCP3 (BioGRID) [PMID 23443559]; UBA52 (IntAct) [PMID 25901680, 29143818]; UBE2D1 (IntAct) [PMID 19549727]; UBE2D2 (IntAct) [PMID 19549727]; UBE2O (BioGRID) [PMID 36273042]; UBL4A (BioGRID) [PMID 23246001]; UFL1 (BioGRID) [PMID 32807901]; VCAM1 (BioGRID) [PMID 19738201]; VHL (BioGRID) [PMID 21942715]; VIRMA (BioGRID) [PMID 29507755]; VRK1 (BioGRID) [PMID 28927264]; VRK3 (BioGRID) [PMID 28927264]; WDR76 (BioGRID) [PMID 25817432]; WEE2-AS1 (BioGRID) [PMID 36123327]; XPO1 (BioGRID) [PMID 26673895]; YAF2 (BioGRID) [PMID 27684187]; YAP1 (BioGRID) [PMID 31501420]; YBX2 (BioGRID) [PMID 33961781]; ZBTB2 (BioGRID) [PMID 33301849]; ZBTB7A (BioGRID) [PMID 26446488]; ZC3H18 (BioGRID) [PMID 29298432]; ZNF346 (BioGRID) [PMID 33961781]; ZNF746 (BioGRID) [PMID 25315684]; ZRANB1 (BioGRID) [PMID 35944360].
RPS17 is in a complex with ACTA2 (CORUM) [PMID 12777385]; ACTG2 (CORUM) [PMID 12777385]; BRIX1 (CORUM) [PMID 12777385]; DDX21 (CORUM) [PMID 12777385]; DHX9 (CORUM) [PMID 12777385]; EBNA1BP2 (CORUM) [PMID 12777385]; EEF1A1 (CORUM) [PMID 12777385]; EEF2 (CORUM) [PMID 12777385]; FAU (IntAct/CORUM) [PMID 14681386, 14681455, 15883184, 25901680, 30075139]; FBL (CORUM) [PMID 12777385]; GNL3 (CORUM) [PMID 12777385]; H1-10 (CORUM) [PMID 12777385]; H1-3 (CORUM) [PMID 12777385]; H2BC14 (CORUM) [PMID 12777385]; HNRNPA1 (CORUM) [PMID 12777385]; HNRNPM (CORUM) [PMID 12777385]; HNRNPU (CORUM) [PMID 12777385]; IGF2BP1 (CORUM) [PMID 12777385]; ILF2 (CORUM) [PMID 12777385]; ILF3 (CORUM) [PMID 12777385]; LUC7L2 (CORUM) [PMID 12777385]; LYAR (CORUM) [PMID 12777385]; MYBBP1A (CORUM) [PMID 12777385]; NAP1L1 (CORUM) [PMID 12777385]; NCL (CORUM) [PMID 12777385].
RPS17 is in a complex with NOLC1 (CORUM) [PMID 12777385]; NOP56 (CORUM) [PMID 12777385]; NOP58 (CORUM) [PMID 12777385]; NPM1 (CORUM) [PMID 12777385]; PWP1 (CORUM) [PMID 12777385]; RACK1 (IntAct) [PMID 14681455, 25901680, 30075139]; RBM28 (CORUM) [PMID 12777385]; RNA18S5 (IntAct) [PMID 14681455, 25901680, 30075139]; RPL10 (CORUM) [PMID 12777385, 14681386]; RPL10A (CORUM) [PMID 12777385, 14681386]; RPL11 (CORUM) [PMID 12777385, 14681386]; RPL12 (CORUM) [PMID 12777385, 14681386]; RPL13 (CORUM) [PMID 12777385, 14681386]; RPL13A (CORUM) [PMID 12777385, 14681386]; RPL14 (CORUM) [PMID 12777385, 14681386]; RPL15 (CORUM) [PMID 12777385, 14681386]; RPL17 (CORUM) [PMID 12777385, 14681386]; RPL18 (CORUM) [PMID 12777385, 14681386]; RPL18A (CORUM) [PMID 12777385, 14681386]; RPL19 (CORUM) [PMID 12777385, 14681386]; RPL21 (CORUM) [PMID 12777385, 14681386]; RPL22 (CORUM) [PMID 12777385, 14681386]; RPL23 (CORUM) [PMID 12777385, 14681386]; RPL23A (CORUM) [PMID 12777385, 14681386]; RPL24 (CORUM) [PMID 12777385, 14681386].
RPS17 is in a complex with RPL26 (CORUM) [PMID 12777385, 14681386]; RPL27 (CORUM) [PMID 12777385, 14681386]; RPL27A (CORUM) [PMID 12777385, 14681386]; RPL28 (CORUM) [PMID 12777385, 14681386]; RPL29 (CORUM) [PMID 12777385, 14681386]; RPL3 (CORUM) [PMID 12777385, 14681386]; RPL30 (CORUM) [PMID 12777385, 14681386]; RPL31 (CORUM) [PMID 12777385, 14681386]; RPL32 (CORUM) [PMID 12777385, 14681386]; RPL34 (CORUM) [PMID 14681386]; RPL35 (CORUM) [PMID 12777385, 14681386]; RPL35A (CORUM) [PMID 12777385, 14681386]; RPL36 (CORUM) [PMID 12777385, 14681386]; RPL36A (CORUM) [PMID 12777385, 14681386]; RPL37 (CORUM) [PMID 14681386]; RPL37A (CORUM) [PMID 12777385, 14681386]; RPL38 (CORUM) [PMID 14681386]; RPL39 (CORUM) [PMID 12777385, 14681386]; RPL4 (CORUM) [PMID 12777385, 14681386]; RPL41 (CORUM) [PMID 14681386]; RPL5 (CORUM) [PMID 12777385, 14681386]; RPL6 (CORUM) [PMID 12777385, 14681386]; RPL7 (CORUM) [PMID 12777385, 14681386]; RPL7A (CORUM) [PMID 12777385, 14681386]; RPL8 (CORUM) [PMID 12777385, 14681386].
RPS17 is in a complex with RPL9 (CORUM) [PMID 12777385, 14681386]; RPL9P7 (CORUM) [PMID 12777385, 14681386]; RPL9P8 (CORUM) [PMID 12777385, 14681386]; RPLP0 (CORUM) [PMID 12777385, 14681386]; RPLP1 (CORUM) [PMID 12777385, 14681386]; RPLP2 (CORUM) [PMID 12777385, 14681386]; RPS10 (IntAct/CORUM) [PMID 14681386, 14681455, 15883184, 25901680, 30075139]; RPS11 (IntAct/CORUM) [PMID 12777385, 14681386, 14681455, 15883184, 25901680, 30075139]; RPS12 (IntAct/CORUM) [PMID 12777385, 14681386, 14681455, 15883184, 25901680, 30075139]; RPS13 (IntAct/CORUM) [PMID 12777385, 14681386, 14681455, 15883184, 25901680, 30075139]; RPS14 (IntAct/CORUM) [PMID 12777385, 14681386, 14681455, 15883184, 25901680, 30075139]; RPS15 (IntAct/CORUM) [PMID 12777385, 14681386, 14681455, 15883184, 25901680, 30075139]; RPS15A (IntAct/CORUM) [PMID 12777385, 14681386, 14681455, 15883184, 25901680, 30075139]; RPS16 (IntAct/CORUM) [PMID 12777385, 14681386, 14681455, 15883184, 25901680, 30075139]; RPS18 (IntAct/CORUM) [PMID 12777385, 14681386, 14681455, 15883184, 25901680, 30075139]; RPS19 (IntAct/CORUM) [PMID 14681386, 14681455, 15883184, 25901680, 30075139]; RPS2 (IntAct/CORUM) [PMID 12777385, 14681386, 14681455, 15883184, 25901680, 30075139]; RPS20 (IntAct/CORUM) [PMID 14681386, 14681455, 15883184, 25901680, 30075139]; RPS21 (IntAct/CORUM) [PMID 14681386, 14681455, 15883184, 25901680, 30075139]; RPS23 (IntAct/CORUM) [PMID 12777385, 14681386, 14681455, 15883184, 25901680, 30075139]; RPS24 (IntAct/CORUM) [PMID 12777385, 14681386, 14681455, 15883184, 25901680, 30075139]; RPS25 (IntAct/CORUM) [PMID 14681386, 14681455, 15883184, 25901680, 30075139]; RPS26 (IntAct/CORUM) [PMID 14681386, 14681455, 15883184, 25901680, 30075139]; RPS27 (CORUM) [PMID 14681386]; RPS27A (IntAct/CORUM) [PMID 14681386, 14681455, 15883184, 25901680, 30075139].
RPS17 is in a complex with RPS28 (IntAct/CORUM) [PMID 14681386, 14681455, 15883184, 25901680, 30075139]; RPS29 (IntAct/CORUM) [PMID 12777385, 14681386, 14681455, 15883184, 25901680, 30075139]; RPS3 (IntAct/CORUM) [PMID 14681386, 14681455, 15883184, 25901680, 30075139]; RPS3A (IntAct/CORUM) [PMID 12777385, 14681386, 14681455, 15883184, 25901680, 30075139]; RPS4X (CORUM) [PMID 14681386, 15883184]; RPS4Y1 (CORUM) [PMID 14681386]; RPS5 (IntAct/CORUM) [PMID 14681386, 14681455, 15883184, 25901680, 30075139]; RPS6 (IntAct/CORUM) [PMID 12777385, 14681386, 14681455, 15883184, 25901680, 30075139]; RPS7 (IntAct/CORUM) [PMID 12777385, 14681386, 14681455, 15883184, 25901680, 30075139]; RPS8 (IntAct/CORUM) [PMID 12777385, 14681386, 14681455, 15883184, 25901680, 30075139]; RPS9 (IntAct/CORUM) [PMID 12777385, 14681386, 14681455, 15883184, 25901680, 30075139]; RPSA (IntAct/CORUM) [PMID 14681386, 14681455, 15883184, 25901680, 30075139]; RSL1D1 (CORUM) [PMID 12777385]; SCYL2 (CORUM) [PMID 12777385]; SLC25A5 (CORUM) [PMID 12777385]; SNU13 (CORUM) [PMID 12777385]; SRP14 (CORUM) [PMID 12777385]; SRPK1 (CORUM) [PMID 12777385]; TCOF1 (CORUM) [PMID 12777385]; TOP1 (CORUM) [PMID 12777385]; TUBA1A (CORUM) [PMID 12777385]; TUBB1 (CORUM) [PMID 12777385]; TUFM (CORUM) [PMID 12777385]; U2AF1 (CORUM) [PMID 12777385]; U2AF2 (CORUM) [PMID 12777385].
RPS17 is in a complex with UBA52 (CORUM) [PMID 14681386]; YBX1 (CORUM) [PMID 12777385].